Gene list: equinovarus
Species: Homo sapiens
Database: Harmonizome dataset GeneRIF Biological Term Annotations
Set type: biological term
Association: gene-biological term associations from literature-supported statements describing functions of genes
Measurement: association by literature curation

Genes (7):
- GLI3 (GLI family zinc finger 3)
- COL9A1 (collagen type IX alpha 1 chain)
- HOXD13 (homeobox D13)
- HOXD12 (homeobox D12)
- COL1A1 (collagen type I alpha 1 chain)
- WNT7A (Wnt family member 7A)
- FHL1 (four and a half LIM domains 1)
